OXALIPLATIN
Homo sapiens, Harmonizome dataset DGIdb Drug Targets 2026

A platinum coordination entity that has formula C6H14N2.C2O4.Pt. (Chemical Entities of Biological Interest Ontology, CHEBI_31941)

Link: https://dgidb.org/results?searchType=drug&searchTerms=OXALIPLATIN
Set type: drug
Association: protein-drug associations by data aggregation and curation
Measurement: association by data aggregation

Genes (41):
- FOXC2 (forkhead box C2)
- KLC3 (kinesin light chain 3)
- MT1A (metallothionein 1A)
- PARD3B (par-3 family cell polarity regulator beta)
- GNA13 (G protein subunit alpha 13)
- ZEB1 (zinc finger E-box binding homeobox 1)
- MGAT4A (alpha-1,3-mannosyl-glycoprotein 4-beta-N-acetylglucosaminyltransferase A)
- IGF2BP2 (insulin like growth factor 2 mRNA binding protein 2)
- GCKR (glucokinase regulator)
- XRCC3 (X-ray repair cross complementing 3)
- ATP7A (ATPase copper transporting alpha)
- ATP7B (ATPase copper transporting beta)
- CSMD1 (CUB and Sushi multiple domains 1)
- DKK1 (dickkopf Wnt signaling pathway inhibitor 1)
- MSH6 (mutS homolog 6)
- SELE (selectin E)
- ABCC5 (ATP binding cassette subfamily C member 5)
- DPYD (dihydropyrimidine dehydrogenase)
- CXCL10 (C-X-C motif chemokine ligand 10)
- KCNE2 (potassium voltage-gated channel subfamily E regulatory subunit 2)
- PIN1 (peptidylprolyl cis/trans isomerase, NIMA-interacting 1)
- MLH1 (mutL homolog 1)
- MTHFR (methylenetetrahydrofolate reductase)
- ABCC2 (ATP binding cassette subfamily C member 2)
- KCNQ1 (potassium voltage-gated channel subfamily Q member 1)
- KCNE1 (potassium voltage-gated channel subfamily E regulatory subunit 1)
- BAX (BCL2 associated X, apoptosis regulator)
- HLA-DRB1 (major histocompatibility complex, class II, DR beta 1)
- BRAF (B-Raf proto-oncogene, serine/threonine kinase)
- BCL2 (BCL2 apoptosis regulator)
- ATM (ATM serine/threonine kinase)
- GSTP1 (glutathione S-transferase pi 1)
- BRCA1 (BRCA1 DNA repair associated)
- ABCC1 (ATP binding cassette subfamily C member 1 (ABCC1 blood group))
- PTEN (phosphatase and tensin homolog)
- KRAS (KRas proto-oncogene, GTPase)
- ABL1 (ABL proto-oncogene 1, non-receptor tyrosine kinase)
- FGFR2 (fibroblast growth factor receptor 2)
- PTGS2 (prostaglandin-endoperoxide synthase 2)
- TP53 (tumor protein p53)
- PIK3CA (phosphatidylinositol-4,5-bisphosphate 3-kinase catalytic subunit alpha)
